GO term: cardiac chamber development
Species: Mus musculus
Database: Gene Ontology annotations
Description: The progression of a cardiac chamber over time, from its formation to the mature structure. A cardiac chamber is an enclosed cavity within the heart.
Identifier: GO:0003205
Parent terms: is a animal gross anatomical part developmental process; part of heart development
Child terms with annotated genes: cardiac chamber morphogenesis (155); cardiac atrium development (40); cardiac ventricle development (154); sinus venosus development (1); cardiac septum development (131)
Aspect: biological process
Evidence codes: IMP mutant phenotype

Genes annotated directly (1):
- Arid1a (AT-rich interaction domain 1A): acts upstream of or within, IMP (results in development of heart) PMID:23129809

Further genes annotated to more specific terms (203):
Robo1, Tgfb2, Tbx20, Prox1, Dsp, Smarcd3, Mybpc3, Ank2, Bmp7, Sos1, Nprl3, Ccm2l, Ift88, Tgfbr2, Rxra, Myl2, Bmp2, Nfatc1, Tnnt2, Mef2c, Rbm15, Mir18, Klk1b1, Ndst1, Eva1a,
Adgrg6, Hectd1, Nog, Med1, Sfrp2, Zfpm1, Smo, Tek, Epo, Gata4, Kif7, Myocd, Mir17, Col11a1, Notch1, Hoxa13, Mir92-1, Hand2, Srf, Ahr, Pitx2, Foxh1, Rbpj, Sox11, Cplane1,
Ube4b, Dhrs3, Notch2, Dand5, Zbtb14, Ovol2, Nphp3, Nrp2, Cited2, Nrg1, Vangl2, Prdm1, Fhl2, Pcsk5, Adprhl1, Tbx3, Nrp1, Rarb, Shox2, Eng, Slit2, Mks1, Smarca4, Bmp4, Npy5r,
Grhl2, Cxcr4, Hey1, Fgf8, Ccn1, Sall1, Cntrl, Bmp10, Fgf9, Smad4, Sufu, Cav3, Kcnj8, Trip11, Mir19a, Wnt5a, Fgfrl1, Smad7, Mir20a, Pkp2, Wnt11, Ppp1r13l, Tab1, Aplnr, Msx2,
Gja5, Tmem65, Tnni1, Ap2b1, Dctn5, Gata3, Abcg2, Nos3, Foxc1, Bcl2l13, Ptcd2, Ednra, Stra6, Adamts19, Maml1, Gata6, Tgfbr3, Epor, Myh7, Mir19b-1, Adamts1, Plxnd1, Fuz, Xirp2, Luzp1,
Tgfbr1, Heg1, Dvl3, Hif1a, Pou4f1, Tnni3, Heyl, Fgfr2, Mesp1, Sox4, Tbx5, Foxc2, Hey2, Gsk3a, Myh6, Parva, Greb1l, Ryr2, Myh10, Tgfb1, Trp53, Pde2a, Tbx1, Foxf1, Fzd1,
Lmo4, Ctnnb1, Dll4, Matr3, Id2, Cpe, Tpm1, Scn5a, Fkbp1a, Lrp2, Pcdha9, Pax8, Rara, Ltbp1, Myl3, Dnah11, Ly6e, Npy2r, Jag1, Chd7, Slit3, Isl1, Robo2, Sall4, Naglu,
Egln1, Bmp5, Nkx2-5, Smad6, Adamts6, Tnnc1, Mdm2, Lrp1, Wnt2, Mdm4, Fzd2, Frs2, Zfpm2, Zmpste24, Bmpr2, Acvr1, Sav1, Bmpr1a, Sema3c, Snx17, Hand1, Tbx2, Hes1, Dnm2, Ptk7,
Rbp4, Cfc1, Nsd2
